# ellagic acid

Organism: Homo sapiens
Source: DSigDB
Evidence: ChEMBL activity

Targets (22):
- APEX1 (apurinic/apyrimidinic endodeoxyribonuclease 1): Potency 11.2 nM; Potency 14.1 nM; Potency 44.7 nM
- BAZ2B (bromodomain adjacent to zinc finger domain 2B): Potency 794.3 nM
- BLM (BLM RecQ like helicase): Potency 1995.3 nM; Potency 1122.0 nM; Potency 15848.9 nM
- CBFB (core-binding factor subunit beta): Potency 158.5 nM
- CYP2C19 (cytochrome P450 family 2 subfamily C member 19): Potency 31622.8 nM
- EHMT2 (euchromatic histone lysine methyltransferase 2): Potency 1258.9 nM
- HBB (hemoglobin subunit beta): Potency 10000.0 nM
- HPGD (15-hydroxyprostaglandin dehydrogenase): Potency 891.3 nM; Potency 125.9 nM
- HSD17B10 (hydroxysteroid 17-beta dehydrogenase 10): Potency 251.2 nM
- HSPA1A; HSPA1B: IC50 760.0 nM
- HSPA8 (heat shock protein family A (Hsp70) member 8): IC50 99200.0 nM
- KDM4A (lysine demethylase 4A): Potency 707.9 nM
- KDM4E (lysine demethylase 4E): Potency 794.3 nM; Potency 2511.9 nM; Potency 7079.5 nM
- MAPK1 (mitogen-activated protein kinase 1): Potency 19952.6 nM
- MAPT (microtubule associated protein tau): Potency 31622.8 nM; Potency 12589.3 nM; Potency 14125.4 nM
- MCL1 (MCL1 apoptosis regulator, BCL2 family member): IC50 54000.0 nM
- POLB (DNA polymerase beta): Potency 158.5 nM
- RECQL (RecQ like helicase): Potency 562.3 nM; Potency 125.9 nM
- RUNX1 (RUNX family transcription factor 1): Potency 158.5 nM
- SMAD3 (SMAD family member 3): IC50 142.0 nM
- TDP1 (tyrosyl-DNA phosphodiesterase 1): Potency 70.8 nM; Potency 4.0 nM; Potency 100.0 nM
- USP2 (ubiquitin specific peptidase 2): Potency 1122.0 nM
